Organism: Homo sapiens
Source: Harmonizome dataset Pathway Commons Protein-Protein Interactions
Set type: interacting protein
Association: protein-protein associations from low-throughput or high-throughput protein-protein interaction data
Measurement: association by data aggregation

Genes (14):
- AURKB (aurora kinase B)
- CDK2 (cyclin dependent kinase 2)
- EP300 (EP300 lysine acetyltransferase)
- GRB2 (growth factor receptor bound protein 2)
- HMGN1 (high mobility group nucleosome binding domain 1)
- KAT2B (lysine acetyltransferase 2B)
- LRRK2 (leucine rich repeat kinase 2)
- PARP2 (poly(ADP-ribose) polymerase 2)
- PRKACA (protein kinase cAMP-activated catalytic subunit alpha)
- PRKCA (protein kinase C alpha)
- RPS6KA3 (ribosomal protein S6 kinase A3)
- TERF2 (telomeric repeat binding factor 2)
- UBC (ubiquitin C)
- UBE2I (ubiquitin conjugating enzyme E2 I)

Set: HMGN2
high mobility group nucleosomal binding domain 2. The protein encoded by this gene binds nucleosomal DNA and is associated with transcriptionally active chromatin. Along with a similar protein, HMGN1, the encoded protein may help maintain an open chromatin configuration around transcribable genes. The protein has also been found to have antimicrobial activity against bacteria, viruses and fungi. [provided by RefSeq, Oct 2014] (NCBI Entrez Gene Database, 3151)
Link: http://www.ncbi.nlm.nih.gov/gene/3151
